Disease: lymphoma
Species: Saccharomyces cerevisiae S288C
Database: Alliance of Genome Resources disease annotations
Description: A hematologic cancer that affects lymphocytes that reside in the lymphatic system and in blood-forming organs.
Identifier: DOID:0060058
Synonyms: germinoblastic sarcoma; germinoblastic sarcomas; germinoblastoma; germinoblastomas; lymphoid cancer; lymphomas
Parent terms: is a lymphatic system cancer; is a lymphoproliferative syndrome; is a hematologic cancer; is a Neoplasms by Histologic Type
Child terms with annotated genes: non-Hodgkin lymphoma (54); B-cell acute lymphoblastic leukemia (11); lymphoid leukemia (52); chronic lymphocytic leukemia (4); Hodgkin's lymphoma (1)
Evidence codes: IEA electronic annotation

Associated genes (7):
- PRE3 (proteasome core particle subunit beta 1): implicated via orthology, IEA based on PSMB9 (Hsa)
- SSA3 (Hsp70 family ATPase SSA3): implicated via orthology, IEA based on Hspa1b (Rno)
- SSA1 (Hsp70 family ATPase SSA1): implicated via orthology, IEA based on Hspa1b (Rno)
- MAD1 (coiled-coil domain-containing protein MAD1): implicated via orthology, IEA based on MAD1L1 (Hsa)
- SSA2 (Hsp70 family chaperone SSA2): implicated via orthology, IEA based on Hspa1b (Rno)
- TEL1 (DNA-binding protein kinase TEL1): implicated via orthology, IEA based on Atm (Rno)
- SSA4 (Hsp70 family chaperone SSA4): implicated via orthology, IEA based on Hspa1b (Rno)

Further genes annotated to more specific terms (74):
ADK2, ADP1, BAS1, BDF1, BDF2, BIG1, CBF5, CDC21, CTS2, CUP9, CYC8, DFR1, DIS3, DNL4, DOT1, EMI2, EMP70, EST2, FRE7, GCY1, GLK1, GLR1, GLT1, GRE3, GTR2,
GTT2, HAM1, HDA1, HHO1, HXK1, HXK2, JHD1, MEC1, MET12, MET13, MHT1, MRL1, MSN5, NGK1, NUP100, NUP116, NUP145, NUP2, PGI1, PTP1, RAD10, RAD3, RAD54, RAD57, RDH54,
RPD3, RPL10, RPL11A, RPL11B, RPL5, RPS15, RRP4, SET2, SME1, SOD2, STE4, STE6, TEP1, TMN2, TRE2, TSC10, TSR1, VMA2, VMA21, VPS70, YCF1, YJR096W, YKU80, YPR1
